Organism: Homo sapiens
Source: miEAA, NPInter mature

microRNAs (16):
- hsa-miR-489-3p
- hsa-miR-23a-3p
- hsa-miR-4262
- hsa-miR-23b-3p
- hsa-miR-665
- hsa-miR-181b-3p
- hsa-miR-376a-3p
- hsa-miR-140-3p
- hsa-miR-376b-3p
- hsa-miR-223-3p
- hsa-miR-6893-3p
- hsa-miR-130a-3p
- hsa-miR-532-3p
- hsa-miR-23c
- hsa-miR-28-3p
- hsa-miR-1306-3p

microRNA set: NONHSAG055089
